negative regulation of metallopeptidase activity
Homo sapiens, miEAA, miRPathDB GO Biological process mature

microRNAs (3):
hsa-miR-17-3p, hsa-miR-96-5p, hsa-miR-221-3p
